PMC6886211 F8
Homo sapiens, Enrichr library PFOCR Pathways 2023

Study: PMC6886211
Set type: genes read from a pathway figure of a published paper
Resource: https://pfocr.wikipathways.org/

Genes (31):
ABL1, APP, AR, ATF2, CBL, CDC27, EGFR, EPOR, FGFR2, FGR, FOXO3, FYN, HGS, IGF1R, IL2, JAK1, JAK2, KIT, LEPR, LYN, NMI, NR3C1, PTK2, PTPN11, RAF1,
SHC1, SRC, STAT3, SYK, TRIP10, TYK2
